SUMATRIPTAN
Homo sapiens, Probes & Drugs

Targets (17):
- HTR1D (5-hydroxytryptamine receptor 1D): agonist; biochemical pActivity 8.2; cellular pActivity 8.17
- HTR5A (5-hydroxytryptamine receptor 5A): agonist; biochemical pActivity 5.3
- HTR6 (5-hydroxytryptamine receptor 6): antagonist; biochemical pActivity 5.6
- HTR1A (5-hydroxytryptamine receptor 1A): agonist; biochemical pActivity 6.0; cellular pActivity 6.38
- HTR1F (5-hydroxytryptamine receptor 1F): agonist; biochemical pActivity 7.2
- HTR2B (5-hydroxytryptamine receptor 2B): biochemical pActivity 4.85; cellular pActivity 4.89
- HTR1E (5-hydroxytryptamine receptor 1E): agonist; biochemical pActivity 5.7
- HTR7 (5-hydroxytryptamine receptor 7): antagonist; biochemical pActivity 5.85; cellular pActivity 6.0
- HTR3A (5-hydroxytryptamine receptor 3A): biochemical pActivity 8.03
- HTR4 (5-hydroxytryptamine receptor 4): biochemical pActivity 6.0
- HTR1B (5-hydroxytryptamine receptor 1B): agonist, partial agonist; biochemical pActivity 8.0; cellular pActivity 7.88; drug target
- SLC47A1 (solute carrier family 47 member 1): cellular pActivity 5.17
- AMPC: biochemical pActivity 4.35
- HTR2A (5-hydroxytryptamine receptor 2A): biochemical pActivity 5.76; cellular pActivity 4.99
- HTR2C (5-hydroxytryptamine receptor 2C): biochemical pActivity 6.62
- 5HTR1D: biochemical pActivity 7.23
- HTR5BP (5-hydroxytryptamine receptor 5B, pseudogene): biochemical pActivity 5.6
